# dilated renal tubules

Organism: Mus musculus (genes given as human orthologs)
Source: Harmonizome dataset MPO Gene-Phenotype Associations
Set type: phenotype
Association: gene-phenotype associations from phenotyping studies of knockout mice
Measurement: association by various assays depending on phenotype

stretched or widened aperture of the luminal space of the loops of Henle, the proximal convoluted tubule or the distal convoluted tubule (Mammalian Phenotype Ontology, MP_0002705)

Genes (83):
- AQP2 (aquaporin 2)
- TTC8 (tetratricopeptide repeat domain 8)
- MPV17 (mitochondrial inner membrane protein MPV17)
- ARL3 (ARF like GTPase 3)
- SDC4 (syndecan 4)
- GLIS2 (GLIS family zinc finger 2)
- WT1 (WT1 transcription factor)
- NFIA (nuclear factor I A)
- TNS2 (tensin 2)
- PTGS2 (prostaglandin-endoperoxide synthase 2)
- TRPV5 (transient receptor potential cation channel subfamily V member 5)
- NEK8 (NIMA related kinase 8)
- MTSS1 (MTSS I-BAR domain containing 1)
- TNS1 (tensin 1)
- PKHD1 (PKHD1 ciliary IPT domain containing fibrocystin/polyductin)
- WNT9B (Wnt family member 9B)
- G6PC1 (glucose-6-phosphatase catalytic subunit 1)
- NOS3 (nitric oxide synthase 3)
- ALMS1 (ALMS1 centrosome and basal body associated protein)
- LIMK2 (LIM domain kinase 2)
- INVS (inversin)
- BCL2L11 (BCL2 like 11)
- ACTN4 (actinin alpha 4)
- CRIM1 (cysteine rich transmembrane BMP regulator 1)
- LAMA5 (laminin subunit alpha 5)
- HELLS (helicase, lymphoid specific)
- NFAT5 (nuclear factor of activated T cells 5)
- FAM20A (FAM20A golgi associated secretory pathway pseudokinase)
- FAH (fumarylacetoacetate hydrolase)
- GNE (glucosamine (UDP-N-acetyl)-2-epimerase/N-acetylmannosamine kinase)
- SALL1 (spalt like transcription factor 1)
- COL4A4 (collagen type IV alpha 4 chain)
- APRT (adenine phosphoribosyltransferase)
- RET (ret proto-oncogene)
- TFAP2B (transcription factor AP-2 beta)
- AGT (angiotensinogen)
- MAF (MAF bZIP transcription factor)
- HSD11B2 (hydroxysteroid 11-beta dehydrogenase 2)
- GLIS3 (GLIS family zinc finger 3)
- NPHP3 (nephrocystin 3)
- SPP1 (secreted phosphoprotein 1)
- CD151 (CD151 molecule (Raph blood group))
- NPHS1 (NPHS1 adhesion molecule, nephrin)
- LTBP1 (latent transforming growth factor beta binding protein 1)
- XDH (xanthine dehydrogenase)
- BDKRB2 (bradykinin receptor B2)
- VEGFA (vascular endothelial growth factor A)
- LZTS2 (leucine zipper tumor suppressor 2)
- LRRK2 (leucine rich repeat kinase 2)
- TGFB2 (transforming growth factor beta 2)
- LIN7C (lin-7 cell polarity scaffold C)
- ERCC1 (ERCC excision repair 1, endonuclease non-catalytic subunit)
- REN (renin)
- TLR4 (toll like receptor 4)
- PKD1 (polycystin 1, transient receptor potential channel interacting)
- SLC4A4 (solute carrier family 4 member 4)
- PKD2 (polycystin 2, transient receptor potential cation channel)
- CDH4 (cadherin 4)
- BCL2 (BCL2 apoptosis regulator)
- FGFR2 (fibroblast growth factor receptor 2)
- ASIP (agouti signaling protein)
- SLC2A9 (solute carrier family 2 member 9)
- ARHGDIA (Rho GDP dissociation inhibitor alpha)
- NPHS2 (NPHS2 stomatin family member, podocin)
- DCN (decorin)
- XYLT2 (xylosyltransferase 2)
- KIRREL1 (kirre like nephrin family adhesion molecule 1)
- PDSS2 (decaprenyl diphosphate synthase subunit 2)
- DCHS1 (dachsous cadherin-related 1)
- GPC3 (glypican 3)
- GADD45A (growth arrest and DNA damage inducible alpha)
- WWTR1 (WW domain containing transcription regulator 1)
- COL4A5 (collagen type IV alpha 5 chain)
- TFCP2L1 (transcription factor CP2 like 1)
- RRM2B (ribonucleotide reductase regulatory TP53 inducible subunit M2B)
- CRB3 (crumbs cell polarity complex component 3)
- HSPA5 (heat shock protein family A (Hsp70) member 5)
- UOX (urate oxidase (pseudogene))
- CYP24A1 (cytochrome P450 family 24 subfamily A member 1)
- SLC7A9 (solute carrier family 7 member 9)
- SLC3A1 (solute carrier family 3 member 1)
- BAG6 (BAG cochaperone 6)
- IFT88 (intraflagellar transport 88)

Link: http://www.informatics.jax.org/searches/Phat.cgi?id=MP:0002705
